Compounds and their targets, DrugCentral
Organism: Meriones unguiculatus

aprepitant: Substance-P receptor (TACR1; pIC50 10.05; gpcr)
